Hr
Mus musculus, miEAA, miRTarBase mature

microRNAs (2):
- mmu-miR-7b-5p
- mmu-let-7b-5p
